Organism: Homo sapiens
Source: miEAA, miRWalk Organs mature

microRNAs (2):
hsa-miR-328-3p, hsa-miR-377-3p

microRNA set: Mesangial Cells
